GO term: inward rectifying potassium channel
Species: Mus musculus
Database: Gene Ontology annotations
Description: A protein complex that comprises four pore-forming (Kir6.x) and four regulatory sulphonylurea receptor (SURx) subunits and forms a transmembrane channel through which ions may pass. The opening and closing of the channel is regulated by ATP: binding of ATP to the Kir6.x subunit inhibits channel activity, whereas binding of Mg2+-complexed ATP or ADP to the SURx subunit stimulates channel activity.
Identifier: GO:0008282
Synonyms: ATP-sensitive potassium channel complex; inward rectifying K+ channel
Parent terms: is a potassium channel complex; is a plasma membrane protein complex
Aspect: cellular component
Evidence codes: IDA direct assay; IEA electronic annotation; IGI genetic interaction; ISO sequence orthology; ISS sequence or structural similarity

Genes annotated directly (4):
- Abcc8 (ATP-binding cassette, sub-family C member 8): part of, ISO; IEA
- Abcc9 (ATP-binding cassette, sub-family C member 9): part of, IGI with Kcnj8 PMID:31821173; ISO; IEA
- Kcnj11 (potassium inwardly rectifying channel, subfamily J, member 11): part of, IDA PMID:8630239; ISO; IEA; ISS
- Kcnj8 (potassium inwardly-rectifying channel, subfamily J, member 8): part of, IGI with Abcc9 PMID:31821173; ISO; IEA
